Organism: Mus musculus
Source: Mouse Genome Informatics, Mammalian Phenotype annotations of single-gene genotypes

Genes whose perturbation gives this phenotype (194):
- Abca1: Abca1<tm1Wpfl>/Abca1<tm1Wpfl> PMID:10980140
- Ace2: Ace2<em1(IMPC)Ccpcz>/Ace2<em1(IMPC)Ccpcz>
- Acvr1b: Acvr1b<tm1.1(KOMP)Vlcg>/Acvr1b<+>
- Adnp2: Adnp2<em3(IMPC)Tcp>/Adnp2<em3(IMPC)Tcp>
- Afdn: Afdn<em1(IMPC)Mbp>/Afdn<+>
- Agpat2: Agpat2<em1(IMPC)Ccpcz>/Agpat2<+>
- Ahr: Ahr<tm1Gonz>/Ahr<tm1Gonz> PMID:9396142
- Antkmt (adenine nucleotide translocase lysine methyltransferase): Antkmt<tm1.1(KOMP)Vlcg>/Antkmt<tm1.1(KOMP)Vlcg>
- Antxr2: Antxr2<tm1.1Jkit>/Antxr2<tm1.1Jkit> PMID:22529944
- Anxa1: Anxa1<em1(IMPC)Ccpcz>/Anxa1<em1(IMPC)Ccpcz>
- Apom: Apom<tm1.1(KOMP)Vlcg>/Apom<tm1.1(KOMP)Vlcg>
- Asb7: Asb7<em1(IMPC)Ccpcz>/Asb7<em1(IMPC)Ccpcz>
- Ash1l: Ash1l<Gt(AL0395)Wtsi>/Ash1l<Gt(AL0395)Wtsi> PMID:26333994
- Atm: Atm<tm1Awb>/Atm<tm1Awb> PMID:8689683
- Atp1a1: Atp1a1<em1(IMPC)Ccpcz>/Atp1a1<+>
- Btbd7: Btbd7<em1(IMPC)Ccpcz>/Btbd7<em1(IMPC)Ccpcz>
- Btg1: Btg1<em1(IMPC)Mbp>/Btg1<em1(IMPC)Mbp>
- C2cd3: C2cd3<em1(IMPC)Tcp>/C2cd3<+>
- Cacna2d2 (calcium channel, voltage-dependent, alpha 2/delta subunit 2): Cacna2d2<ent>/Cacna2d2<ent> PMID:14660671
- Calb1: Calb1<em1(IMPC)Ccpcz>/Calb1<em1(IMPC)Ccpcz>
- Cand1 (cullin associated and neddylation disassociated 1): Cand1<em1(IMPC)Mbp>/Cand1<+>
- Canx: Canx<em1(IMPC)Ccpcz>/Canx<+>
- Card11: Card11<em1(IMPC)Ccpcz>/Card11<em1(IMPC)Ccpcz>
- Ccbe1: Ccbe1<em1(IMPC)Mbp>/Ccbe1<+>
- Ccl28: Ccl28<em1(IMPC)Ccpcz>/Ccl28<em1(IMPC)Ccpcz>
- Cct5: Cct5<em1(IMPC)Tcp>/Cct5<+>
- Cd44: Cd44<tm2Kmz>/Cd44<tm2Kmz> PMID:11825873
- Cd5: Cd5<tm1.1(KOMP)Mbp>/Cd5<tm1.1(KOMP)Mbp>
- Cdh5: Cdh5<tm1.1Ics>/Cdh5<tm1.1Ics> PMID:24858856
- Cdkn1b: Cdkn1b<tm1Kin>/Cdkn1b<tm1Kin> PMID:8646779
- Cenpb: Cenpb<tm1Khac>/Cenpb<tm1Khac> PMID:10645947
- Chd7 (chromodomain helicase DNA binding protein 7): Chd7<Whi>/Chd7<+> PMID:19809474
- Chmp2b (charged multivesicular body protein 2B): Chmp2b<em1(IMPC)Mbp>/Chmp2b<+>
- Chst2: Chst2<em1(IMPC)Mbp>/Chst2<em1(IMPC)Mbp>
- Chst8: Chst8<tm1.1Jub>/Chst8<tm1.1Jub> PMID:18431515
- Chuk: Chuk<em1(IMPC)Ccpcz>/Chuk<+>
- Cldn18: Cldn18<tm1.1(KOMP)Vlcg>/Cldn18<tm1.1(KOMP)Vlcg>
- Clec4a4: Clec4a4<tm1(KOMP)Vlcg>/Clec4a4<tm1(KOMP)Vlcg>
- Clic6: Clic6<em1(IMPC)Mbp>/Clic6<em1(IMPC)Mbp>
- Cnot3 (CCR4-NOT transcription complex, subunit 3): Cnot3<em1(IMPC)Rbrc>/Cnot3<+>
- Coa5: Coa5<tm1b(KOMP)Wtsi>/Coa5<+>
- Cobll1: Cobll1<em1(IMPC)Ccpcz>/Cobll1<em1(IMPC)Ccpcz>
- Col1a1: Col1a1<tm1Jae>/Col1a1<tm1Jae> PMID:7790374; Col1a1<tm1Jae>/Col1a1<+> PMID:7790374
- Colec10: Colec10<em2(IMPC)Tcp>/Colec10<em2(IMPC)Tcp>
- Cpt1c: Cpt1c<tm1b(EUCOMM)Wtsi>/Cpt1c<tm1b(EUCOMM)Wtsi>
- Crlf2: Crlf2<em1(IMPC)Mbp>/Crlf2<em1(IMPC)Mbp>
- Csf2: Csf2<tm1Ard>/Csf2<tm1Ard> PMID:9915988
- Cst6: Cst6<em1(IMPC)Ccpcz>/Cst6<+>
- Ctsk: Ctsk<tm1b(EUCOMM)Hmgu>/Ctsk<tm1b(EUCOMM)Hmgu>
- Cxcl12: Cxcl12<tm1.1(KOMP)Vlcg>/Cxcl12<+>
- Cxcl17 (C-X-C motif chemokine ligand 17): Cxcl17<tm1b(EUCOMM)Wtsi>/Cxcl17<tm1b(EUCOMM)Wtsi>
- Dcaf15: Dcaf15<tm1a(EUCOMM)Hmgu>/Dcaf15<tm1a(EUCOMM)Hmgu>
- Dip2c (disco interacting protein 2 homolog C): Dip2c<em1(IMPC)Tcp>/Dip2c<+>
- Disp3: Disp3<em1(IMPC)Mbp>/Disp3<em1(IMPC)Mbp>
- Dlg1: Dlg1<tm1Taki>/Dlg1<tm1Taki> PMID:17435047
- Dnah6: Dnah6<em1(IMPC)Mbp>/Dnah6<em1(IMPC)Mbp>
- Drgx: Drgx<em1(IMPC)Mbp>/Drgx<+>
- Dtnbp1: Dtnbp1<tm1b(EUCOMM)Hmgu>/Dtnbp1<tm1b(EUCOMM)Hmgu>
- Dusp16: Dusp16<em1(IMPC)Tcp>/Dusp16<em1(IMPC)Tcp>
- Ebna1bp2: Ebna1bp2<em1(IMPC)Tcp>/Ebna1bp2<+>
- Efemp1: Efemp1<tm2Lmar>/Efemp1<tm2Lmar> PMID:17872905
- Errfi1: Errfi1<tm1.1Jwj>/Errfi1<tm1.1Jwj> PMID:17987665
- Esr1: Esr1<tm1Ksk>/Esr1<tm1Ksk> PMID:11311804; Esr1<tm1Geog>/Esr1<tm1Geog> PMID:18339713; Esr1<tm5.1Ksk>/Esr1<tm5.1Ksk> PMID:29122548
- Evc2: Evc2<em1(IMPC)Mbp>/Evc2<em1(IMPC)Mbp>
- Fadd: Fadd<tm1e.1(KOMP)Wtsi>/Fadd<+>
- Fam185a: Fam185a<em1(IMPC)Ccpcz>/Fam185a<em1(IMPC)Ccpcz>
- Fat3: Fat3<em1(IMPC)Ccpcz>/Fat3<em1(IMPC)Ccpcz>
- Fbxw16 (F-box and WD-40 domain protein 16): Fbxw16<em1(IMPC)Ccpcz>/Fbxw16<+>
- Fcrla: Fcrla<tm1b(KOMP)Wtsi>/Fcrla<tm1b(KOMP)Wtsi>
- Fgf20: Fgf20<em1(IMPC)Ccpcz>/Fgf20<em1(IMPC)Ccpcz>
- Flt3: Flt3<em1(IMPC)Ccpcz>/Flt3<em1(IMPC)Ccpcz>
- Fsd2: Fsd2<em1(IMPC)Mbp>/Fsd2<em1(IMPC)Mbp>
- Fshr: Fshr<tm1Saco>/Fshr<tm1Saco> PMID:11089565; Fshr<tm1Saco>/Fshr<+> PMID:12193578
- Fzd1: Fzd1<tm1.1Boer>/Fzd1<tm1.1Boer> PMID:22954793
- Garin1a: Garin1a<em1(IMPC)Ccpcz>/Garin1a<em1(IMPC)Ccpcz>
- Gdap1: Gdap1<tm2b(KOMP)Wtsi>/Gdap1<tm2b(KOMP)Wtsi>
- Gjb4: Gjb4<tm1.1(KOMP)Vlcg>/Gjb4<tm1.1(KOMP)Vlcg>
- Gls2: Gls2<em1(IMPC)Tcp>/Gls2<em1(IMPC)Tcp>
- Gna15: Gna15<em1(IMPC)Mbp>/Gna15<em1(IMPC)Mbp>
- Gng13: Gng13<tm1.1(KOMP)Vlcg>/Gng13<tm1.1(KOMP)Vlcg>
- Gnpda1 (glucosamine-6-phosphate deaminase 1): Gnpda1<tm1b(KOMP)Mbp>/Gnpda1<+>
- Gnptab: Gnptab<em1(IMPC)Mbp>/Gnptab<+>
- Gp1bb: Gp1bb<tm1.1(KOMP)Vlcg>/Gp1bb<tm1.1(KOMP)Vlcg>
- Gpa33: Gpa33<tm2b(KOMP)Wtsi>/Gpa33<tm2b(KOMP)Wtsi>
- H1f0: H1f0<em1(IMPC)Mbp>/H1f0<em1(IMPC)Mbp>
- Hacd3: Hacd3<em1(IMPC)Mbp>/Hacd3<em1(IMPC)Mbp>
- Hirip3: Hirip3<tm1.1(KOMP)Mbp>/Hirip3<tm1.1(KOMP)Mbp>
- Hoxa (homeobox A cluster): Hoxa<tm1.1Ssp>/Hoxa<tm1.1Ssp> PMID:23760953
- Hoxa4 (homeobox A4): Hoxa4<em1(IMPC)Mbp>/Hoxa4<em1(IMPC)Mbp>
- Ifngr1: Ifngr1<tm1Agt>/Ifngr1<tm1Agt> PMID:10411532
- Igf2r: Igf2r<tm2Arge>/Igf2r<+> PMID:8806828; Igf2r<tm1Arge>/Igf2r<+> PMID:8806828; Igf2r<tm2Arge>/Igf2r<tm2Arge> PMID:8806828; 1 more
- Il17ra: Il17ra<em1(IMPC)Mbp>/Il17ra<em1(IMPC)Mbp>
- Il9: Il9<em1(IMPC)Mbp>/Il9<em1(IMPC)Mbp>
- Katnal2: Katnal2<em1(IMPC)Tcp>/Katnal2<em1(IMPC)Tcp>
- Kbtbd11: Kbtbd11<em1(IMPC)Wtsi>/Kbtbd11<em1(IMPC)Wtsi>
- Kif6: Kif6<em1(IMPC)Ccpcz>/Kif6<em1(IMPC)Ccpcz>
- Kiss1r: Kiss1r<tm1.1(KOMP)Vlcg>/Kiss1r<tm1.1(KOMP)Vlcg>
- Kpna1: Kpna1<tm1.2Yyo>/Kpna1<tm1.2Yyo> PMID:21371262
- Krt72: Krt72<em1(IMPC)Ccpcz>/Krt72<em1(IMPC)Ccpcz>
- Krtap8-1: Krtap8-1<em1(IMPC)Ccpcz>/Krtap8-1<em1(IMPC)Ccpcz>
- Lepr: Lepr<db>/Lepr<db> PMID:12502493
- Lhcgr: Lhcgr<tm1Hht>/Lhcgr<tm1Hht> PMID:11145748; Lhcgr<tm1Zmlei>/Lhcgr<tm1Zmlei> PMID:11145749
- Lhfpl2: Lhfpl2<vgim>/Lhfpl2<vgim>
- Lhx3: Lhx3<tm1.1Sjr>/Lhx3<tm1.1Sjr> PMID:21149718
- Lif: Lif<tm1Stw>/Lif<tm1Stw> PMID:1522892; Lif<tm1Cgre>/Lif<tm1Cgre> PMID:15576827
- Lingo2: Lingo2<em1(IMPC)Kmpc>/Lingo2<em1(IMPC)Kmpc>
- Loricrin: Loricrin<tm1.1(KOMP)Vlcg>/Loricrin<+>
- Man2b2: Man2b2<tm1b(KOMP)Wtsi>/Man2b2<tm1b(KOMP)Wtsi>
- Map3k8 (mitogen-activated protein kinase kinase kinase 8): Map3k8<tm1b(KOMP)Wtsi>/Map3k8<tm1b(KOMP)Wtsi>
- Marchf3 (membrane associated ring-CH-type finger 3): Marchf3<tm1b(EUCOMM)Hmgu>/Marchf3<tm1b(EUCOMM)Hmgu>
- Mark4: Mark4<em1(IMPC)Mbp>/Mark4<em1(IMPC)Mbp>
- Mettl14: Mettl14<em1(IMPC)Tcp>/Mettl14<+>
- Mfng: Mfng<em1(IMPC)Ccpcz>/Mfng<em1(IMPC)Ccpcz>
- Mgrn1: Mgrn1<em1(IMPC)Tcp>/Mgrn1<+>
- Mlc1: Mlc1<tm1.1(KOMP)Vlcg>/Mlc1<tm1.1(KOMP)Vlcg>
- Mllt6: Mllt6<em1(IMPC)Tcp>/Mllt6<em1(IMPC)Tcp>
- Myo6: Myo6<em1(IMPC)Tcp>/Myo6<em1(IMPC)Tcp>
- Naa10: Naa10<em1(IMPC)Mbp>/Naa10<em1(IMPC)Mbp>
- Naa25: Naa25<em1(IMPC)Tcp>/Naa25<+>
- Naa38 (N(alpha)-acetyltransferase 38, NatC auxiliary subunit): Naa38<em1(IMPC)Ccpcz>/Naa38<+>
- Nfam1 (Nfat activating molecule with ITAM motif 1): Nfam1<em1(IMPC)Ccpcz>/Nfam1<em1(IMPC)Ccpcz>
- Nhlh2: Nhlh2<tm1b(KOMP)Mbp>/Nhlh2<tm1b(KOMP)Mbp>
- Niban1: Niban1<em1(IMPC)Ccpcz>/Niban1<em1(IMPC)Ccpcz>
- Nme2: Nme2<tm1.1(KOMP)Vlcg>/Nme2<tm1.1(KOMP)Vlcg>
- Nos2: Nos2<tm1Mrl>/Nos2<tm1Mrl> PMID:12090918
- Notum: Notum<em1(IMPC)Tcp>/Notum<+>
- Nphp1 (nephronophthisis 1 (juvenile) homolog (human)): Nphp1<tm1.1(KOMP)Vlcg>/Nphp1<tm1.1(KOMP)Vlcg>
- Npr2: Npr2<tm1Gar>/Npr2<tm1Gar> PMID:15572448
- Nsmce1 (NSE1 homolog, SMC5-SMC6 complex component): Nsmce1<em1(IMPC)Wtsi>/Nsmce1<+>
- Or1e21: Or1e21<em1(IMPC)Mbp>/Or1e21<em1(IMPC)Mbp>
- Otol1: Otol1<em1(IMPC)Mbp>/Otol1<em1(IMPC)Mbp>
- Padi4: Padi4<em1(IMPC)Mbp>/Padi4<em1(IMPC)Mbp>
- Papolb: Papolb<tm1.1(KOMP)Vlcg>/Papolb<tm1.1(KOMP)Vlcg>
- Parp1: Parp1<em1(IMPC)Ccpcz>/Parp1<em1(IMPC)Ccpcz>
- Paxx (non-homologous end joining factor): Paxx<em1(IMPC)Mbp>/Paxx<em1(IMPC)Mbp>
- Pbld2 (phenazine biosynthesis-like protein domain containing 2): Pbld2<tm1.1(KOMP)Vlcg>/Pbld2<tm1.1(KOMP)Vlcg>
- Pde11a: Pde11a<em1(IMPC)Mbp>/Pde11a<em1(IMPC)Mbp>
- Pdk2: Pdk2<em1(IMPC)Mbp>/Pdk2<em1(IMPC)Mbp>
- Pdxdc1: Pdxdc1<em1(IMPC)Tcp>/Pdxdc1<em1(IMPC)Tcp>
- Pgbd1: Pgbd1<em1(IMPC)Tcp>/Pgbd1<em1(IMPC)Tcp>
- Pgr: Pgr<tm1Bwo>/Pgr<tm1Bwo> PMID:7557380
- Phb2: Phb2<tm1Katz>/Phb2<+> PMID:15713652
- Phka1: Phka1<em1(IMPC)Tcp>/Phka1<em1(IMPC)Tcp>
- Phrf1: Phrf1<em1(IMPC)Tcp>/Phrf1<em1(IMPC)Tcp>
- Plcb4: Plcb4<tm1b(EUCOMM)Wtsi>/Plcb4<tm1b(EUCOMM)Wtsi>
- Pole2: Pole2<em1(IMPC)Mbp>/Pole2<+>
- Prdm8: Prdm8<em1(IMPC)Wtsi>/Prdm8<em1(IMPC)Wtsi>
- Prkce: Prkce<tm1Bsca>/Prkce<tm1Bsca> PMID:11696589
- Prss21: Prss21<em1(IMPC)Ccpcz>/Prss21<+>
- Prss33: Prss33<em1(IMPC)Ccpcz>/Prss33<em1(IMPC)Ccpcz>
- Prss35: Prss35<em1(IMPC)Ccpcz>/Prss35<em1(IMPC)Ccpcz>
- Prss47: Prss47<em1(IMPC)Ccpcz>/Prss47<em1(IMPC)Ccpcz>
- Prss57 (serine protease 57): Prss57<em1(IMPC)Ccpcz>/Prss57<em1(IMPC)Ccpcz>
- Pten: Pten<tm1.1Hwu>/Pten<+> PMID:16818619
- Ptp4a1 (protein tyrosine phosphatase 4a1): Ptp4a1<em2(IMPC)Tcp>/Ptp4a1<em2(IMPC)Tcp>
- Ptpn14: Ptpn14<tm1.1(KOMP)Vlcg>/Ptpn14<tm1.1(KOMP)Vlcg>
- Rasgrp3: Rasgrp3<em1(IMPC)Wtsi>/Rasgrp3<em1(IMPC)Wtsi>
- Rbm22: Rbm22<em1(IMPC)Mbp>/Rbm22<+>
- Ror1: Ror1<em1(IMPC)Ccpcz>/Ror1<+>
- Rp9 (retinitis pigmentosa 9 (human)): Rp9<tm1b(EUCOMM)Wtsi>/Rp9<tm1b(EUCOMM)Wtsi>
- Rras2: Rras2<em1(IMPC)Ccpcz>/Rras2<em1(IMPC)Ccpcz>
- Rsad1: Rsad1<tm1.1(KOMP)Vlcg>/Rsad1<+>
- Sall3: Sall3<tm1.1(KOMP)Mbp>/Sall3<+>
- Satb2: Satb2<tm1b(KOMP)Wtsi>/Satb2<+>
- Sgtb: Sgtb<em1(IMPC)Mbp>/Sgtb<em1(IMPC)Mbp>
- Shld1: Shld1<em1(IMPC)Mbp>/Shld1<em1(IMPC)Mbp>
- Six1: Six1<em1(IMPC)Mbp>/Six1<+>
- Skida1: Skida1<tm1.1(KOMP)Wtsi>/Skida1<tm1.1(KOMP)Wtsi>
- Slc17a8: Slc17a8<em1(IMPC)Mbp>/Slc17a8<em1(IMPC)Mbp>
- Slc29a3: Slc29a3<em1(IMPC)Mbp>/Slc29a3<em1(IMPC)Mbp>
- Slco6d1: Slco6d1<em1(IMPC)Tcp>/Slco6d1<em1(IMPC)Tcp>
- Slitrk2: Slitrk2<em1(IMPC)Mbp>/Slitrk2<em1(IMPC)Mbp>
- Snx22: Snx22<tm1.1(KOMP)Wtsi>/Snx22<tm1.1(KOMP)Wtsi>
- Sox4 (SRY (sex determining region Y)-box 4): Sox4<em1(IMPC)Mbp>/Sox4<+>
- Spata46 (spermatogenesis associated 46): Spata46<em1(IMPC)Mbp>/Spata46<em1(IMPC)Mbp>
- Spns3: Spns3<em1(IMPC)Tcp>/Spns3<em1(IMPC)Tcp>
- Sra1: Sra1<tm1b(EUCOMM)Hmgu>/Sra1<tm1b(EUCOMM)Hmgu>
- Sspo: Sspo<em8(IMPC)Tcp>/Sspo<em8(IMPC)Tcp>
- Star: Star<tm1Klp>/Star<tm1Klp> PMID:10976923
- Sugp1: Sugp1<em1(IMPC)Mbp>/Sugp1<+>
- Sybu: Sybu<em1(IMPC)Mbp>/Sybu<em1(IMPC)Mbp>
- Syngr1 (synaptogyrin 1): Syngr1<em1(IMPC)Ccpcz>/Syngr1<em1(IMPC)Ccpcz>
- Tdrp: Tdrp<tm1.1(KOMP)Vlcg>/Tdrp<tm1.1(KOMP)Vlcg>
- Tedc1: Tedc1<em1(IMPC)Tcp>/Tedc1<+>
- Tfap4: Tfap4<tm1.1(KOMP)Vlcg>/Tfap4<tm1.1(KOMP)Vlcg>
- Tlr4 (toll-like receptor 4): Tlr4<tm1.1(KOMP)Vlcg>/Tlr4<tm1.1(KOMP)Vlcg>
- Tmem160: Tmem160<em1(IMPC)Tcp>/Tmem160<em1(IMPC)Tcp>
- Tomt: Tomt<em1(IMPC)Tcp>/Tomt<em1(IMPC)Tcp>
- Ulk3: Ulk3<em2(IMPC)Tcp>/Ulk3<em2(IMPC)Tcp>
- Vnn3: Vnn3<em1(IMPC)Ccpcz>/Vnn3<em1(IMPC)Ccpcz>
- Wdr11: Wdr11<Gt(Ayu21-KBW205)Imeg>/Wdr11<Gt(Ayu21-KBW205)Imeg> PMID:29263200
- Wnt7a (WNT family member 7A): Wnt7a<tm1Amc>/Wnt7a<tm1Amc> PMID:9790192
- Zc2hc1c (zinc finger, C2HC-type containing 1C): Zc2hc1c<em1(IMPC)Ccpcz>/Zc2hc1c<em1(IMPC)Ccpcz>
- Zfp644 (zinc finger protein 644): Zfp644<em1(IMPC)Ccpcz>/Zfp644<em1(IMPC)Ccpcz>

Further genes annotated to more specific terms (212):
2210408I21Rik, Acsl4, Acvr2a, Adamts1, Adamtsl3, Adgrg6, Adm, Afp, Aimp1, Akt1, Angptl3, Ap3b1, Apc, Aqp4, Arb2a, Arid5b, B2m, Bax, Bfsp1, Bmal1, Bmpr1b, Brca1, Brd9, Brip1, Btg2,
Cables1, Calcrl, Camk1d, Casr, Cav1, Cbl, Cbs, Cdc73, Cdk2, Cdkn1c, Cep55, Cftr, Cga, Chd2, Chst10, Clasp1, Clca1, Cnga3, Col17a1, Comt, Cop1, Cr1l, Crtc1, Csf1, Cyp11b1,
Cyp19a1, Cyp27b1, Cyp7b1, Dact1, Dh, Dhx58, Dipk2b, Dnm2, Dock4, Dop1a, Drc2, Drd2, E330023G01Rik, Ebf2, Edn2, Eef2k, Efna5, Egfr, Egr1, Elavl1, Emx2, Epha1, Fads6, Fam199x, Fancc,
Fancl, Fau, Fbn1, Fbxo4, Fshb, G2e3, Gab3, Gata4, Ggh, Ggt1, Ghr, Gnrh1, Gnrhr, Gpatch3, Gpc3, Gpx4, Gramd2a, Hcst, Hmga2, Hoxa10, Hoxa11, Hoxa13, Hsd17b1, Hsd17b4, Htatip2,
Ifng, Il11ra1, Il15, Il2rg, Il6ra, Inha, ipv, Islr, Itgb7, Kcnh8, Kcnn4, Kdm5b, Kif13a, Kiss1, Kl, Klf11, Lamc1, Lbr, Lef1, Lgr4, Lhb, Lhx8, Lhx9, Lmod3, Lmx1a,
Loxl1, Lpin2, Lrp2, Lypd6, Lzts2, Mark2, Mcm8, Med1, Meox2, Mical2, Mink1, Mipep, Mir505, Mirc33, Mlh1, Msh2, Msh6, Mvk, Nacc1, Ngdn, Nhsl2, Npc1, Nr1h2, Nr2c2, Nr2f2,
Nr5a2, Nsmf, Ovol1, Panx2, Pax2, Pax8, Phip, Porcn, Postn, Ppm1n, Ppp4r3b, Prl7d1, Prokr2, Ptp4a2, Ptp4a3, Rab32, Rab39b, Rbms1, Rgl1, Rint1, Rnf135, Robo2, Rpe, Sacs, seb,
Setd3, Sgpl1, Sh2b1, sims, Sirt1, Slc2a5, Slc51b, Slit2, Smchd1, Snd1, Sp4, Sparcl1, Spo11, Stk11, Tacr3, Tcf23, Tgfb2, Timm13, Timp1, Tiparp, Tnfrsf11b, Trappc2, Trim13, Trim25, Trp63,
Tsc1, Tyrobp, Ube3a, Vdr, Vgf, Whrn, Wnt6, Wnt9b, Wwox, Zbed3, Zc3h12b, Zfp804a

Phenotype: abnormal uterus morphology
any structural anomaly of the female muscular organ of gestation in which the developing embryo or fetus is nourished until birth
Identifier: MP:0001120
Synonyms: abnormal metra morphology; abnormal uterine morphology
Parent terms: is a abnormal internal female genitalia morphology
Child terms with annotated genes: dilated uterus (9); abnormal uterine cervix morphology (11); absent uterus (5); uterus atresia (1); abnormal uterus development (14); abnormal maternal decidual layer morphology (24); abnormal endometrium morphology (45); abnormal uterus size (162); uterus prolapse (1); abnormal myometrium morphology (18); uterus cyst (10); blind uterus (3); abnormal uterine horn morphology (20); uterus adenomyosis (4); increased uterus tumor incidence (13); hydrometra (93); uterus fibrosis (1)
